Organism: Schizosaccharomyces pombe
Source: PomBase single-locus phenotype annotations

Genes whose perturbation gives this phenotype (1):
- lkh1 (dual-specificity): lkh1delta (deletion, Other) PMID:23956636

Phenotype: increased concentration of protein in growth medium
A phenotype in which the concentration of one or more proteins released into the growth medium by cells is higher than normal.
Identifier: FYPO:0002671
Synonyms: increased concentration of proteins in growth medium; increased level of protein in growth medium
Parent terms: is a increased concentration of substance in growth medium
